Organism: Homo sapiens
Source: Harmonizome dataset CCLE Cell Line Gene Mutation Profiles
Set type: cell line
Association: gene-cell line associations by mutation of gene in cell line
Measurement: gene mutation by hybrid capture sequencing

Genes (72):
- ACACA (acetyl-CoA carboxylase alpha)
- ACVR1 (activin A receptor type 1)
- ADAM18 (ADAM metallopeptidase domain 18)
- ADAM28 (ADAM metallopeptidase domain 28)
- AKAP12 (A-kinase anchoring protein 12)
- ALPK2 (alpha kinase 2)
- CACNB2 (calcium voltage-gated channel auxiliary subunit beta 2)
- CAMK1G (calcium/calmodulin dependent protein kinase IG)
- CCNA1 (cyclin A1)
- CD79B (CD79b molecule)
- CDK12 (cyclin dependent kinase 12)
- CDK16 (cyclin dependent kinase 16)
- CEP43 (centrosomal protein 43)
- CHD1 (chromodomain helicase DNA binding protein 1)
- CLTCL1 (clathrin heavy chain like 1)
- COQ8A (coenzyme Q8A)
- CSF1R (colony stimulating factor 1 receptor)
- CXCL12 (C-X-C motif chemokine ligand 12)
- DNAH8 (dynein axonemal heavy chain 8)
- EDN1 (endothelin 1)
- EP300 (EP300 lysine acetyltransferase)
- EPHA4 (EPH receptor A4)
- EPHA6 (EPH receptor A6)
- ETV1 (ETS variant transcription factor 1)
- EXT1 (exostosin glycosyltransferase 1)
- FBN2 (fibrillin 2)
- FGFR3 (fibroblast growth factor receptor 3)
- FLI1 (Fli-1 proto-oncogene, ETS transcription factor)
- FN1 (fibronectin 1)
- GRIA3 (glutamate ionotropic receptor AMPA type subunit 3)
- HNF1A (HNF1 homeobox A)
- HSP90AA1 (heat shock protein 90 alpha family class A member 1)
- HSP90B1 (heat shock protein 90 beta family member 1)
- ILK (integrin linked kinase)
- ITPR2 (inositol 1,4,5-trisphosphate receptor type 2)
- KAT6B (lysine acetyltransferase 6B)
- LETM2 (leucine zipper and EF-hand containing transmembrane protein 2)
- LMNA (lamin A/C)
- MAML3 (mastermind like transcriptional coactivator 3)
- MAP3K1 (mitogen-activated protein kinase kinase kinase 1)
- MAP3K14 (mitogen-activated protein kinase kinase kinase 14)
- MAPKAPK3 (MAPK activated protein kinase 3)
- MAPKBP1 (mitogen-activated protein kinase binding protein 1)
- MAST2 (microtubule associated serine/threonine kinase 2)
- NCAM1 (neural cell adhesion molecule 1)
- NEK3 (NIMA related kinase 3)
- NOTCH1 (notch receptor 1)
- NPR1 (natriuretic peptide receptor 1)
- NR1H2 (nuclear receptor subfamily 1 group H member 2)
- PAX3 (paired box 3)
- PDIK1L (PDLIM1 interacting kinase 1 like)
- PIK3C2A (phosphatidylinositol-4-phosphate 3-kinase catalytic subunit type 2 alpha)
- PIK3C2G (phosphatidylinositol-4-phosphate 3-kinase catalytic subunit type 2 gamma)
- PLD1 (phospholipase D1)
- PPP3R2 (protein phosphatase 3 regulatory subunit B, beta)
- PRKDC (protein kinase, DNA-activated, catalytic subunit)
- PRKG1 (protein kinase cGMP-dependent 1)
- RASGRF1 (Ras protein specific guanine nucleotide releasing factor 1)
- RBPJ (recombination signal binding protein for immunoglobulin kappa J region)
- RGL3 (ral guanine nucleotide dissociation stimulator like 3)
- RPS6KA5 (ribosomal protein S6 kinase A5)
- RPS6KL1 (ribosomal protein S6 kinase like 1)
- STK31 (serine/threonine kinase 31)
- TNRC6B (trinucleotide repeat containing adaptor 6B)
- TOX3 (TOX high mobility group box family member 3)
- TPR (translocated promoter region, nuclear basket protein)
- TRIM33 (tripartite motif containing 33)
- TRIM42 (tripartite motif containing 42)
- TRPS1 (transcriptional repressor GATA binding 1)
- TSC2 (TSC complex subunit 2)
- VDR (vitamin D receptor)
- VEGFC (vascular endothelial growth factor C)

Gene set: D341MED
disease: medulloblastoma (Cell Line Ontology, CLO_0002677)
